MP_INTERVERTEBRAL_DISK_DEGENERATION
Mus musculus, MSigDB 2026.2.Mm, Mammalian Phenotype Ontology

retrogressive pathological change of the cartilaginous and gelatinous structure found between vertebrae

Exact source: MP:0004684

Members (6):
- Acan (aggrecan)
- Ky (kyphoscoliosis peptidase)
- Mecom (MDS1 and EVI1 complex locus)
- Nfix (nuclear factor I/X)
- Norad (non-coding RNA activated by DNA damage)
- Trp63 (transformation related protein 63)
